Curated Gene Ontology annotations of one organism
Evidence codes: ISS sequence or structural similarity; ND no data

ATP-dependent DNA/DNA annealing activity (molecular function, GO:0036310)
- TP53 (Cellular tumor antigen p53): enables, ISS

DNA binding (molecular function, GO:0003677)
- TP53: enables, ISS

DNA binding, bending (molecular function, GO:0008301)
- A0A059XNA0 (High mobility group protein B1): enables, ISS

DNA-binding transcription factor activity, RNA polymerase II-specific (molecular function, GO:0000981)
- TP53: enables, ISS

NADH dehydrogenase (ubiquinone) activity (molecular function, GO:0008137)
- MT-ND2 (NADH-ubiquinone oxidoreductase chain 2): enables, ISS
- MT-ND3 (NADH-ubiquinone oxidoreductase chain 3): enables, ISS
- MT-ND4L (NADH-ubiquinone oxidoreductase chain 4L): enables, ISS
- MT-ND4 (NADH-ubiquinone oxidoreductase chain 4): enables, ISS
- MT-ND1 (NADH-ubiquinone oxidoreductase chain 1): enables, ISS
- MT-ND6 (NADH-ubiquinone oxidoreductase chain 6): enables, ISS
- MT-ND5 (NADH-ubiquinone oxidoreductase chain 5): enables, ISS

RNA polymerase II cis-regulatory region sequence-specific DNA binding (molecular function, GO:0000978)
- TP53: enables, ISS

alpha-N-acetylgalactosaminidase activity (molecular function, GO:0008456)
- NAGA (Alpha-N-acetylgalactosaminidase): enables, ISS

bubble DNA binding (molecular function, GO:0000405)
- A0A059XNA0: enables, ISS

copper ion binding (molecular function, GO:0005507)
- PRNP (Major prion protein): enables, ISS
- TP53: enables, ISS

cytochrome-c oxidase activity (molecular function, GO:0004129)
- MT-CO1 (Cytochrome c oxidase subunit 1): enables, ISS; contributes to, ISS
- MT-CO3 (Cytochrome c oxidase subunit 3): enables, ISS
- MT-CO2 (Cytochrome c oxidase subunit 2): enables, ISS; contributes to, ISS

four-way junction DNA binding (molecular function, GO:0000400)
- A0A059XNA0: enables, ISS

glucose-6-phosphate dehydrogenase activity (molecular function, GO:0004345)
- G6PD (Glucose-6-phosphate 1-dehydrogenase): enables, ISS

identical protein binding (molecular function, GO:0042802)
- MSTN (Growth/differentiation factor 8): enables, ISS

molecular condensate scaffold activity (molecular function, GO:0140693)
- TP53: enables, ISS

non-sequence-specific DNA binding, bending (molecular function, GO:0044378)
- A0A059XNA0: enables, ISS

peptidoglycan binding (molecular function, GO:0042834)
- PGLYRP1 (Peptidoglycan recognition protein 1): enables, ISS

promoter-specific chromatin binding (molecular function, GO:1990841)
- TP53: enables, ISS

proton channel activity (molecular function, GO:0015252)
- MT-ATP6 (ATP synthase F(0) complex subunit a): enables, ISS

supercoiled DNA binding (molecular function, GO:0097100)
- A0A059XNA0: enables, ISS

zymogen binding (molecular function, GO:0035375)
- CSN3 (Kappa-casein): enables, ISS

Golgi apparatus (cellular component, GO:0005794)
- TLR2 (Toll-like receptor 2): located in, ISS
- PRNP: located in, ISS
- CSN3: located in, ISS

Golgi lumen (cellular component, GO:0005796)
- CSN3: located in, ISS

cellular_component (cellular component, GO:0005575)
- AFP (Probable alpha-fetoprotein): is active in, ND
- P83126 (Pregnancy-associated glycoprotein 67): is active in, ND

centrosome (cellular component, GO:0005813)
- TP53: located in, ISS

chromatin (cellular component, GO:0000785)
- A0A059XNA0: located in, ISS

cytoplasm (cellular component, GO:0005737)
- SRY (Sex-determining region Y protein): located in, ISS
- TP53: located in, ISS

endoplasmic reticulum (cellular component, GO:0005783)
- TP53: located in, ISS

extracellular region (cellular component, GO:0005576)
- Q2PQK3 (Somatotropin): located in, ISS
- IFNG (Interferon gamma): located in, ISS
- IGF2 (Insulin-like growth factor 2): located in, ISS
- MSTN: located in, ISS
- Q2PQK4 (Somatotropin): located in, ISS
- GHR (Growth hormone receptor): located in, ISS
- CSN3: located in, ISS

lysosome (cellular component, GO:0005764)
- NAGA: located in, ISS

membrane (cellular component, GO:0016020)
- TLR2: located in, ISS
- G6PD: located in, ISS

membrane raft (cellular component, GO:0045121)
- TLR2: located in, ISS
- PRNP: colocalizes with, ISS

mitochondrial inner membrane (cellular component, GO:0005743)
- MT-CO1: located in, ISS
- MT-ND2: located in, ISS
- MT-ND3: located in, ISS
- MT-ND4L: located in, ISS
- MT-ND4: located in, ISS
- MT-ND1: located in, ISS
- MT-ND6: located in, ISS
- MT-CO3: located in, ISS
- MT-CO2: located in, ISS
- MT-CYB (Cytochrome b): located in, ISS
- MT-ND5: located in, ISS

mitochondrial matrix (cellular component, GO:0005759)
- TP53: located in, ISS

mitochondrion (cellular component, GO:0005739)
- TP53: located in, ISS

nuclear speck (cellular component, GO:0016607)
- SRY: located in, ISS

nucleolus (cellular component, GO:0005730)
- TP53: located in, ISS

nucleus (cellular component, GO:0005634)
- SRY: located in, ISS
- TP53: located in, ISS

plasma membrane (cellular component, GO:0005886)
- GHR: located in, ISS
- PRNP: located in, ISS

proton-transporting ATP synthase complex (cellular component, GO:0045259)
- MT-ATP8 (ATP synthase F(0) complex subunit 8): part of, ISS
- MT-ATP6: part of, ISS

respiratory chain complex I (cellular component, GO:0045271)
- MT-ND4L: part of, ISS

respiratory chain complex IV (cellular component, GO:0045277)
- MT-CO1: part of, ISS
- MT-CO3: part of, ISS
- MT-CO2: part of, ISS

DNA damage response (biological process, GO:0006974)
- TP53: involved in, ISS

DNA geometric change (biological process, GO:0032392)
- A0A059XNA0: involved in, ISS

NADP+ metabolic process (biological process, GO:0006739)
- G6PD: involved in, ISS

carbohydrate catabolic process (biological process, GO:0016052)
- NAGA: involved in, ISS

cellular response to diacyl bacterial lipopeptide (biological process, GO:0071726)
- TLR2: involved in, ISS

cellular response to triacyl bacterial lipopeptide (biological process, GO:0071727)
- TLR2: involved in, ISS

cellular senescence (biological process, GO:0090398)
- TP53: involved in, ISS

circadian behavior (biological process, GO:0048512)
- TP53: involved in, ISS

entrainment of circadian clock by photoperiod (biological process, GO:0043153)
- TP53: involved in, ISS

glucose 6-phosphate metabolic process (biological process, GO:0051156)
- G6PD: involved in, ISS

glycolipid catabolic process (biological process, GO:0019377)
- NAGA: involved in, ISS

insulin secretion (biological process, GO:0030073)
- Q2PQK3: involved in, ISS
- Q2PQK4: involved in, ISS

mitochondrial electron transport, NADH to ubiquinone (biological process, GO:0006120)
- MT-ND2: involved in, ISS
- MT-ND3: involved in, ISS
- MT-ND4: involved in, ISS
- MT-ND1: involved in, ISS
- MT-ND6: involved in, ISS
- MT-ND5: involved in, ISS

mitochondrial respiratory chain complex I assembly (biological process, GO:0032981)
- MT-ND2: involved in, ISS
- MT-ND4: involved in, ISS
- MT-ND1: involved in, ISS
- MT-ND6: involved in, ISS
- MT-ND5: involved in, ISS

myoblast migration involved in skeletal muscle regeneration (biological process, GO:0014839)
- MSTN: involved in, ISS

necroptotic signaling pathway (biological process, GO:0097527)
- TNF (Tumor necrosis factor): involved in, ISS

negative regulation of DNA-templated transcription (biological process, GO:0045892)
- TP53: involved in, ISS

negative regulation of cell growth (biological process, GO:0030308)
- TP53: involved in, ISS

nucleosome assembly (biological process, GO:0006334)
- A0A059XNA0: involved in, ISS

nucleotide-excision repair (biological process, GO:0006289)
- TP53: involved in, ISS

oligodendrocyte apoptotic process (biological process, GO:0097252)
- TP53: involved in, ISS

positive regulation of apoptotic process (biological process, GO:0043065)
- TNF: involved in, ISS
- TP53: involved in, ISS

positive regulation of intrinsic apoptotic signaling pathway (biological process, GO:2001244)
- TP53: involved in, ISS

positive regulation of lamellipodium assembly (biological process, GO:0010592)
- MSTN: involved in, ISS

positive regulation of macrophage chemotaxis (biological process, GO:0010759)
- MSTN: involved in, ISS

positive regulation of transcription by RNA polymerase II (biological process, GO:0045944)
- TP53: involved in, ISS

proton motive force-driven ATP synthesis (biological process, GO:0015986)
- MT-ATP6: involved in, ISS

proton transmembrane transport (biological process, GO:1902600)
- MT-ATP6: involved in, ISS

respiratory chain complex IV assembly (biological process, GO:0008535)
- MT-CO3: involved in, ISS

response to 11-deoxycorticosterone (biological process, GO:1903496)
- CSN3: involved in, ISS

response to dehydroepiandrosterone (biological process, GO:1903494)
- CSN3: involved in, ISS

response to estradiol (biological process, GO:0032355)
- CSN3: involved in, ISS

response to insulin (biological process, GO:0032868)
- IGF2: involved in, ISS

response to progesterone (biological process, GO:0032570)
- CSN3: involved in, ISS

vascular endothelial growth factor production (biological process, GO:0010573)
- TNF: involved in, ISS

Organism: Bos indicus
